Symphalangism brachydactyly
Homo sapiens, Enrichr library Rare Diseases GeneRIF ARCHS4 Predictions

Set type: genes associated with a disease
Resource: https://www.ncbi.nlm.nih.gov/gene/about-generif

Genes (200):
AC006509.7, AC067940.1, ADAM33, ADAMTS2, ADAMTSL1, ADGRA2, ALDH1L2, ALG14, ANTXR1, ARHGEF10, ARHGEF26, BPNT1, BTBD7P1, BTN3A2, C12orf57, CALD1, CCBE1, CCDC80, CD248, CDH11, CDKL1, CEP43, CHST5, CLDN11, CLMP,
CNNM2, COL12A1, COL1A1, COL5A1, COL5A2, COL6A1, COL6A2, COL6A3, COL8A1, COLEC12, COMMD4, CPEB1, CREB3L1, CTD-2062F14.2, CTD-2299E8.1, CTHRC1, DAW1, DCUN1D3, DDR2, DNASE1, DSEL, EEF1A1P31, EFEMP2, EMILIN1, EMX2,
FADS3, FAM124A, FARP2, FBLN1, FBLN5, FBN1, FGF8, FKBP10, FKBP9, FOXC1, FOXD1, FOXL2, FOXP1, FRMD6, FSTL1, GAS1, GBP1P1, GDPGP1, GMFB, GPR85, GPX8, GREM1, GTF2IP13, HAND2, HMGN1P14,
HNRNPA1P40, HNRNPA1P54, HOXA11, HOXA5, HOXD10, HOXD8, HOXD9, HS3ST1, HTATSF1P1, IBA57, INHBB, IRF2BPL, ITGBL1, JCAD, KANK2, KCNJ2, KCNJ3, KIRREL1, KLLN, LAMC1, LAYN, LIPH, LOX, LOXL1, LPIN3,
LRRC37A, LRRC69, LUM, LYPD4, MAGED4, MARCKSL1P2, MARVELD2, MEMO1, MIX23, MIXL1, MLLT3, MMP2, MORC2, MRC2, MRGPRF, MTHFD2P1, MXRA7, MXRA8, MYO10, NABP1, NEUROD2, NFATC4, NTNG1, NUBPL, OSBPL6,
OSR1, PARVA, PCDHB1, PCNX2, PCOLCE, PDGFA, PDGFRB, PDZD7, PGBD4, PLA2R1, PLAG1, PLD5, PLEKHA3, PPARA, PPM1N, PRRX1, PRRX2, PTGIS, PTPN14, RAB12, RECK, RNF122, RNF150, RNF152, RP11-113I24.1,
RP11-154D6.2, RP11-179A10.2, RP11-24B13.2, RP11-290O12.1, RP11-292B8.2, RP11-354K4.1, RP11-358L22.2, RP11-38O23.4, RP11-484L7.1, RP11-628J14.1, RP11-93O17.2, RP4-569D19.5, RP5-928E24.4, RPS3AP46, RPS6KA6, RPSAP48, RPSAP50, SAMD11, SCARF2, SERPINH1, SHOX, SLC25A48, SLC2A4, SLC60A2P1, SLIT3,
SLITRK2, SLITRK5, SPATA17, SPATA4, SRGAP1, SULT1A1, SYDE1, TAGLN, TBX18, TMEM119, TTC28, TWIST2, UBTFL9, UST, VASN, VDAC1P8, VEGFC, VRK3, WNT5B, ZNF414, ZNF503, ZNF557, ZNF688, ZNF703, ZNG1C
